# ZNF407 (zinc finger protein 407)

Organism: Homo sapiens
Source: ChEA3 tissue library, cervix
Content: genes co-expressed with the factor in samples of this tissue

Co-expressed genes (300):
EFCAB5, TET2, LYST, SPATA6L, CYP4F8, RPS4XP6, RESF1, JMJD1C, ZNF626, STAR, HTR7P1, USP15, SCAPER, ADAM22, GPR82, FAM193A, QTMAN, HACD4, GZF1, SERPINA10, MAN1C1, AC012454.4, ZNF708, DOCK4, CHN2,
GVINP1, MANSC1, TSPAN10, RP11-209M4.1, CYB5R4, CXCL5, ITK, RP11-496H15.2, FFAR4, CTC-539A10.7, ATG3, ARHGAP15, DOCK10, RNF13, RP11-208P4.1, RPL3P6, GOLGA6L22, FAM74A4, BAZ2B, EVI2A, SAT1, FGD4, RP11-83A24.1, TUT7, C9orf72,
MRLN, MRPS36P1, PKD1L2, C3AR1, ARID4A, PTPRE, AP000281.1, IQGAP2, OSBPL6, BIN2, USP8, RP11-730A19.5, ARHGAP26, CNOT2, RP11-1348G14.1, CPQ, SRGN, ERICH1, CLEC4A, UBE2W, CTC-281F24.3, RP11-231P20.2, FPR1, EBLN2, REL,
DDX10P1, TANK, CCDC82, RPS18P12, LILRB2, ZNF234, LMNTD1, FCER1G, ASAH1, ETFBKMT, LRRC37A9P, STX7, GLIPR2, RAB8B, NMI, RP11-612J15.3, CCNH, ZNG1B, ZNG1E, EXOC6, TLE4, ITSN2, RPL21P126, LURAP1, VSNL1,
ANKRD12, SIGLEC10, PIK3AP1, SGTB, LYPD5, SHOC2, CREB5, PID1, TDRD6, NAMPT, POU5F1, GPR18, KMT2E, RP11-631M6.3, PPIL4, KIF6, SGK3, SCML4, CLXN, RP11-244J10.1, BNIP3P28, PTPRC, NMNAT1, BCL2L15, RPS3AP49,
LYL1, RP11-203F10.6, HPS5, AC005086.1, PAG1, COXFA4L3, OSER1, MYO15A, RP11-597G23.1, CATIP, RP11-26H16.1, ARL11, LILRA3, ITGAX, KATNBL1, CASP1, EVI2B, CLEC4E, MXD1, HCK, P2RX4, MSS51, HPSE, MYO9A, TCN2,
KLHL28, LCP1, FPR3, NFKBID, B3GNT6, ZNF568, LILRB4, RP11-44D5.1, FERRY3, ZNF382, GK, APOBEC3D, AOC4P, RP11-466F5.3, CYTH4, P2RX7, S100A12, UBXN2B, ADH4, GLIPR1, C3orf62, UBBP4, PLEK, SCN11A, SIRPB1,
MNDA, PCDHGB8P, FDXACB1, RP11-383G10.3, PTCHD1, STK17B, RP11-566K19.12, ZFYVE16, RUBCNL, TMEM50B, CFAP221, P2RX1, ZNF555, FCAR, CLEC4D, TLR1, LIN7A, DHRS9, RPL6P2, CNTRL, GALR1, HLA-DQA1, USF3, LYN, HSD17B2,
WBP4, IGSF6, EYA3, WAS, RPL21P23, PDE4DIP, ZFP14, ADGRD2, RYBP, PPBP, SERPINA1, NAMPTP1, MEFV, SETD4, BTBD19, WDR31, ACKR2, CLEC7A, SLC9A4, LILRA1, LILRB1, CLEC2B, CSF3R, FPR2, ACSL1,
TNFSF8, GCA, ST8SIA4, GPBP1, CD163, NPL, GIPR, TRIM13, SELL, PHF11, SDCCAG8, GBP2, UBE2B, NUMB, ARG1, POU5F2, NCF2, AC063976.7, RP11-331G2.6, TREM1, TLR2, MYNN, FBXO6, ACBD7, HCLS1,
C2orf80, OSM, AC009961.2, SDCBP, DISP2, KCNRG, CWC25, INGX, CLEC5A, KRABD5, PBOV1, MAK, LDLRAD1, MAPK8IP2, ZNF292, TMEM35B, SPINK1, ATP6V1B2, LY96, RP11-551L14.4, ATAD2B, RALGAPA2, CIRSR, CTC-338M12.13, ZNF493,
GMFG, CEP83, RLF, SNAP23, ELF2, DAPK2, ARL14EP, RPL34P18, RP1-140K8.2, TBC1D7, MINAR2, TRIM73, CD53, PARP11, ARHGAP25, IFNGR1, S100A8, CLECL1, USP4, LRRTM2, ZEB2, CXCR2, P2RY13, ARSK, TRPM1
